# transmedullary neuron Tm20

Organism: Drosophila melanogaster
Source: Alliance of Genome Resources curated wild-type expression

Transmedullary neuron that has dendritic arborization in medulla layers M1-M3, as well as presynaptic sites in M8 (Fischbach and Dittrich, 1989; Gao et al., 2008). In the medulla, it spans just one column (Kind et al., 2021), and receives input from lamina monopolar neuron L3 (Takemura et al., 2013) and an R8 photoreceptor (Kind et al., 2021). Its axon follows the anterior edge of its cognate medulla column (Ting et al., 2014), then crosses the second optic chiasma and projects to lobula layer 5 (Fischbach and Dittrich, 1989; Gao et al., 2008). It provides input to the lobula intrinsic neuron Li4 via many synapses (Lin et al., 2016). It is a cholinergic neuron (Gao et al., 2008). There is usually one of these cells per optic column (Nern et al., 2025).

Genes expressed here (11):
- ap (apterous): (adult stage, immunohistochemistry) PMID:23783517
- ChAT (Choline acetyltransferase): (adult stage, in situ reporter) PMID:18957224
- DIP-epsilon (Dpr-interacting protein epsilon): (adult stage, in situ reporter) PMID:30467080
- DIP-gamma (Dpr-interacting protein gamma): (adult stage, in situ reporter) PMID:30467080
- DIP-theta (Dpr-interacting protein theta): (adult stage, in situ reporter) PMID:30467080
- DIP-zeta (Dpr-interacting protein zeta): (adult stage, in situ reporter) PMID:30467080
- ey (eyeless): (adult stage, in situ reporter) PMID:18403201
- NetB (Netrin-B): (adult stage, in situ reporter) PMID:22794263
- ort (ora transientless): (adult stage, in situ reporter) PMID:24462039; (adult stage, in situ reporter) PMID:24766346; 3 more
- toy (twin of eyeless): (adult stage, immunohistochemistry) PMID:23783517
- VGlut (Vesicular glutamate transporter): (adult stage, in situ reporter) PMID:21573163

Identifier: FBbt:00003808
Synonyms: Tm20
Parent terms: is a narrow field transmedullary neuron; is a Notch ON hemilineage secondary neuron; is a adult cholinergic neuron
